# hsa-miR-4421

Organism: Homo sapiens
Source: Harmonizome dataset TargetScan Predicted Conserved microRNA Targets
Set type: microRNA
Association: target gene-microRNA associations predicted using conserved miRNA seed sequences
Measurement: association by computational motif search

Genes (177):
CNOT4, MEST, NRXN3, CAPRIN1, AK5, SRSF1, C8orf76, TNPO3, PAX8, SIGLEC15, RICTOR, IFT81, CLMN, UBE3B, XPNPEP2, KATNBL1, CCDC24, FGF13, EPB41L4B, EFNA3, LRRC57, TSC22D2, EPHB1, SLCO3A1, RND1,
SMPD1, ADRB1, GLG1, HSBP1, FMR1, MAP6, TMEM170B, RHEB, LSMEM2, ZNF202, NXPH3, KLF11, FLNB, EMILIN2, CRKL, NRXN1, PAK6, SRRM5, GFAP, BMPR2, CPSF7, NOVA1, RBM24, MAP2K4, CNOT6,
CBX6, NSG2, CTSB, IRAG1, PLEKHH1, HIPK3, CNNM4, ZNF275, SRSF3, NRIP1, ACSL3, CHD7, RPRD1A, RGMB, ERC1, PAX6, SFXN3, NLN, RIMKLB, PDE4DIP, ZFP91, BUB3, KLF12, MMGT1, ELFN2,
PDSS2, ITGA10, DRAM1, DLG5, SYT14, MAGI2, BAMBI, TMEM178B, CNNM1, LCORL, HPCAL4, PTPRB, RALGPS1, TAOK2, BCL6, HIF1AN, DIS3, GPR173, PCDH19, CASP9, PEA15, ANGPTL2, SAE1, MYO1C, ADGRL1,
DLG2, ATF7, DPYSL3, ZNF865, MARCHF6, FAM219B, STARD13, ABHD15, FMN1, NACC1, BCAT1, PLXNB2, TM9SF4, PIK3C2B, CDH6, PDPN, CXCL9, ADAM19, TCF7, IVD, VANGL1, NFIA, USP27X, ZKSCAN5, DOK6,
CEP20, MEF2D, IQSEC2, CELF6, USF2, WSCD1, STX1B, TNFSF15, FOSL2, ATXN7L3B, OPRK1, ICMT, NAA60, SPCS3, HES7, CIPC, ADGRB1, PTPN3, E2F2, NXF1, MYO5A, PGR, CISH, TSPAN18, AMER1,
LENG8, SYNPO2, AAK1, CTIF, WDTC1, AK4, SYT11, EDA, LRRC32, HNRNPA3, ONECUT2, ETV6, ANKRD52, TLCD2, SH3PXD2A, PHIP, STN1, PAPPA, GRIA3, ZDHHC18, APBA1, DUSP4, CYB5B, CORO2A, ZNF148,
IGFBP5, PPARGC1B

Link: http://www.targetscan.org/cgi-bin/targetscan/vert_70/targetscan.cgi?mirg=hsa-miR-4421
